histone H3R26 arginine deiminase activity
Sus scrofa, Gene Ontology annotations

Catalysis of the reaction: H2O + histone H3 L-arginyl (position 26)= histone H3 L-citrullyl (position 26) + NH4+, resulting in histone H3 citrullination at position 26.

Identifier: GO:0140798
Synonyms: H3-R26 citrullination; histone H3-R26 arginine deiminase activity; histone-arginine deiminase activity (H3-R26 specific)
Parent terms: is a histone H3 arginine deiminase activity
Aspect: molecular function
Evidence codes: IEA electronic annotation

Genes annotated directly (2):
- PADI2 (peptidyl arginine deiminase 2): enables, IEA
- PADI4 (peptidyl arginine deiminase 4): enables, IEA
